Set: Ollier disease ORPHA:296
Species: Homo sapiens
Database: Enrichr library Orphanet Augmented 2021
Set type: genes associated with a disease
Resource: http://www.orphadata.org/

Genes (103):
GPC4, F10, GPC3, LRP5, GYG2, CXCL12, CASKIN2, ITGA7, KIF12, TST, ECHS1, SMOC2, PCBD1, TM6SF2, OBSL1, CD276, TBC1D16, SIX5, RHBDF1, PKDCC, RAMP2, C11orf52, IDH2, PLPP3, LDHD,
LAMB2, SMO, TMEM37, ACOX2, SMTNL2, HSD17B4, FGFR3, C1orf226, C1QTNF5, MOCS1, PHYH, CPE, IGFBP2, PLXNB1, APOE, GPT2, RARRES2, UNC13B, PPIC, MYL3, PC, FAM234A, VWA1, KCNJ8, NR2F6,
DHCR24, EFS, TSPAN12, PTH1R, ADCY6, GCSH, PEBP1, NOTCH3, APOC1, MTARC2, BCAR1, CNTFR, NES, COL3A1, AC007325, OLFML3, RTKN, HMGCS2, C2orf72, TM7SF2, SHC2, PACSIN3, PDZRN3, REEP6, IDH1,
LGR4, NYNRIN, ALDH4A1, NEURL1B, TMEM47, RASL12, PTPN21, IL17RC, ARHGEF17, ARHGEF16, GPRC5C, LRRC75B, MAOA, LRP3, MMP15, AGT, SERPINA5, DAB2IP, TEAD3, HYAL2, SELENOP, SYT7, B4GALT2, EPHX1, ASS1,
HADH, NECTIN2, SOD3
